ribonuclease P complex (GO:0030677)
Drosophila melanogaster, FlyEnrichr library GO Cellular Component 2018

Set type: genes annotated to a Gene Ontology cellular component

Genes (12):
- mldr (mulder)
- Pop1 (POP1 ribonuclease P/MRP subunit)
- Pop4 (POP4 ribonuclease P/MRP subunit)
- Pop5 (POP5 ribonuclease P/MRP subunit)
- Rpp14a (Ribonuclease P/MRP subunit p14 a)
- Rpp14b (Ribonuclease P/MRP subunit p14 b)
- Rpp20 (Ribonuclease P protein subunit p20)
- Rpp21 (Ribonuclease P/MRP subunit p21)
- Rpp25 (Ribonuclease P/MRP subunit p25)
- Rpp30 (RNaseP protein p30)
- rswl (roswell)
- scu (scully)
